# FOXR2 (forkhead box R2)

Organism: Homo sapiens
Source: ChEA3 tissue library, skin
Content: genes co-expressed with the factor in samples of this tissue

Co-expressed genes (299):
VENTXP3, CYCSP6, PES1P1, NAA11, RP11-702C7.1, RP11-167P23.4, SAGE1, OR51B5, RP11-299H22.3, PMPCAP1, OR8G3, MYH13, DUXAP9, OR8G1, WI2-88277B6.1, OR51B2, NBPF5P, ANKRD30A, MED15P1, OR10D3, OR51B8P, CTD-2269E23.3, TPTE, RP11-601H16.1, AC012512.1,
PCDHA3, OR51B3P, MS4A13, SLC25A24P2, RP11-467M13.3, PCDHA8, OR8G2P, OR51I1, AC073091.2, E2F6P3, EIF3FP1, PCDHA7, RP11-335E8.1, RP11-218E15.1, SYTL5, MYH4, RP11-42L13.3, AC000374.1, SUCLA2P2, OR8D1, SRSF1P1, SOX5, OR52D1, NF1P6, AKAP8P1,
CENPIP1, RP13-492C18.2, BAGE2, GOLGA2P11, OR51I2, RP11-275A14.1, GS1-600G8.4, RPL32P14, OR8D2, ATXN3L, OR8G5, COL9A3, RP11-536C10.10, ALK, TBX10, RP11-697E23.1, AC009310.1, OR8B10P, MED15P7, OR8Q1P, OR51M1, MYH1, AC104389.31, OR8B2, OR8X1P,
OR51Q1, RP13-146A14.1, OR51B6, RP11-419C19.1, RP11-498E11.2, SLC26A2, RP11-419C19.3, RPP40P1, OR8B6P, POTEG, OR8B4, COL19A1, OR8B8, RAC1P9, POTEE, NFYAP1, CTD-2269E23.2, MTAP, CCDC144NL, EYA4, MELTF, RYR2, OGT, RP11-262H14.5, ITGB3,
PPFIBP1, POTEI, OR51J1, CT45A5, AACSP1, TMPRSS5, MGAT2P1, SLC25A24P1, TUBB8P1, CTD-2134P3.2, TUFMP1, OR8C1P, PCDHA2, SLC5A3, AL050303.11, SLITRK5, MEOX2, OR51AB1P, SALL4P1, NF1P8, RP11-536C10.26, LA16C-3G11.7, AC087499.5, SPATA31C2, MMP16,
OR51A10P, AC136616.1, DMRTA1, OR8B9P, OR8A2P, AGMO, AC015922.5, OR6L2P, RP11-347H15.5, ACTBL2, GRAMD4P2, SLC16A6P1, PHB2, SUCLG2P4, SOHLH2, AL356585.1, AL356585.2, MZF1, PHF2P2, WDR27, RP11-345K9.3, GTF2IP13, RP11-381O7.3, MGAT2P2, SERPINA3,
SLC6A10P, FP325317.1, ACP6, BMS1P22, DSCR4, RP11-378I6.2, AL589743.1, RP11-236F9.2, EPHA3, BX004987.1, RP11-378I6.3, OR8B1P, PCDHA6, FAR2P4, RP11-1415C14.3, OR51K1P, PCDHB17P, PCDHB6, MOCOS, PDCD11, HEATR1, SORCS1, AC002075.3, IL13RA2, FAR2P1,
IGKV1OR-3, SMG1P5, RP11-574E24.3, PCDHA10, RP11-460N11.2, GAMTP2, TXNL1P1, RP11-366M4.14, MAGEA11, CLPSL1, BNIP3P4, POTEH, ABCC6P1, DNM1, OR3D1P, GRAMD1B, SNX18P12, RP11-288C17.1, INPP5F, AP000705.6, NBPF4, DPY19L3, GRIA2, MORC4, UHRF2,
POLR2J2, PHACTR2P1, AL121578.5, BIRC6, DPPA3P3, TMTC2, KCNV2, RP11-373A6.1, BMS1P13, BX072566.1, HOMER2P1, AQP7P1, OR13G1, PRKDC, NBPF6, TP53TG3HP, PRSS33, NTN3, RP11-419L9.1, BICD1, RP11-313M3.1, HERC2P2, AC104057.1, RARRES2P2, AC104073.1,
DYNC2H1, SPICE1, PCDHA5, H2AP, FAM186B, GRM8, MYSM1, RP11-124L9.2, THADA, AP000769.1, RP11-42L13.2, ANKRD18A, CCDC144BP, RP11-667F9.1, TRPM3, RP11-366M4.19, RP11-344E13.1, GTSF1, TFAP2B, RGPD2, ZNF355P, HOXB4, NSUN5P1, ERBB3, PFKFB4,
SH3TC2, RP11-454P7.3, CHRM3, RP4-789D17.4, RP11-848G14.5, INTS4P2, MOSMO, CSPG4, WWTR1, AK3P4, ADAM22, NF1P7, RP11-746P2.3, RP11-655G22.2, SLC25A15P4, OR6C70, INTS4, RHPN1, CH17-38B12.4, RP11-1023L17.2, NPAS2, HGF, INTS3, COA1, FAR2P2,
LHX1, CREBZF, CDRT15P5, VN1R53P, HERC2P10, VGF, CCDC102B, AQP7P2, RP11-299H22.4, SSX6P, URB1, TAS2R3, DCAF16, ZNF697, SNX18P3, MAGEA12, CD96, CEMIP2, SHROOM4, ZFPM2, RP11-328P23.2, RPS2P25, AL121578.7, RBM39
